Pathway: TIE1 TEK
Species: Mus musculus
Database: Institute of Bioinformatics, Enrichment Map gene sets
Note: members projected from human orthologs

Genes (21):
Dok2 Stat5b Nos3 Map2k2 Shc1 Mapk3 Ptk2 Pak1 Grb7 Tek Elk1 Mapk14 Tie1 Stat5a Akt1 Nck1 Bmx Map2k1 Raf1 Mapk1 Fes
